T cell - Uterus
Homo sapiens, Enrichr library HuBMAP ASCTplusB augmented 2022

Set type: marker genes of a cell type
Resource: https://hubmapconsortium.github.io/ccf-asct-reporter/

Genes (106):
INTS5, SH3BP1, DNAAF4, HIP1R, LLNLF-187D8.1, AC156455.2, SNX11, PABPC5, SDHAF1, CHST1, C10orf143, GMPR, CACNB1, CCDC152, PIK3CD, CCDC8, AL354822.1, ZNF785, CORIN, FRG1, KATNAL2, CXCR4, AGAP6, SBNO2, RP13-33H18.1,
DPY19L2P3, IPO5P1, CTDP1, NATD1, ITK, GALT, AMPD3, NCKIPSD, RP11-345P4.6, CCL5, AC007326.1, POLR1H, ZC3H10, SDHAP2, NOXRED1, PSMB9, TTYH2, EPHB3, CACTIN, CSK, TRIM73, PALM2AKAP2, RNF216P1, CHST7, NMNAT3,
IL7R, FAM124A, IRF5, GOLGA8A, KIF9, TMSB15B, DVL2, CARD10, ARHGAP27, ZBED8, TCIM, RDH13, ACSM2B, SPINDOC, TAF12, SDHAF4, CCT8P1, PLEKHG6, LDAF1, GLUD1P3, CENATAC, TANGO2, TMEM38A, TTC32, NUDT13,
MREG, STIMATE-MUSTN1, HMGB2, MAD1L1, SLC11A1, RARB, P4HA3, DNAJA4, SLFN13, STEAP3, CTD-2369P2.10, NBR2, KIR3DX1, CD3G, ZNF589, SHF, FRRS1L, USP44, DUSP8, LILRB4, SEC14L1P1, OGFOD3, CD69, TIGAR, AEN,
GS1-124K5.12, STX1A, ZNF836, DECR2, DHRS11, ZNF583
